meiotic cell cycle
Mus musculus, Gene Ontology annotations

Progression through the phases of the meiotic cell cycle, in which canonically a cell replicates to produce four offspring with half the chromosomal content of the progenitor cell via two nuclear divisions.

Identifier: GO:0051321
Parent terms: is a cell cycle; is a reproductive process; part of sexual reproduction
Child terms with annotated genes: meiotic cell cycle process (228)
Aspect: biological process
Evidence codes: IBA biological aspect of ancestor; IDA direct assay; IEA electronic annotation; IEP expression pattern; IGI genetic interaction; IMP mutant phenotype; IPI physical interaction; ISO sequence orthology; ISS sequence or structural similarity; NAS non-traceable author statement; TAS traceable author statement

Genes annotated directly (32):
- 4930447C04Rik (RIKEN cDNA 4930447C04 gene): involved in, IMP PMID:33508233
- Actr2 (actin related protein 2): acts upstream of or within, IGI with Actr3 (occurs in oocyte) PMID:21494665
- Actr3 (ARP3 actin-related protein 3): acts upstream of or within, IGI with Actr2 PMID:21494665
- Asb7 (ankyrin repeat and SOCS box-containing 7): acts upstream of or within, IDA PMID:33251222; IMP PMID:33251222
- Aurka (aurora kinase A): acts upstream of or within, IMP PMID:21274965
- Bend2 (BEN domain containing 2): acts upstream of or within, IMP PMID:35613276
- Boll (boule homolog, RNA binding protein): acts upstream of or within, ISO | involved in, IEA
- Ccnb1 (cyclin B1): acts upstream of or within, IMP PMID:32341029
- Cdc14b (CDC14 cell division cycle 14B): acts upstream of or within, IMP PMID:32341029
- Cdh1 (cadherin 1): acts upstream of or within, IMP PMID:32341029
- Fkbp6 (FK506 binding protein 6): involved in, IMP PMID:12764197
- Hormad1 (HORMA domain containing 1): involved in, IEP PMID:19686734; IEP PMID:19851446
- Hormad2 (HORMA domain containing 2): involved in, IEP PMID:19851446
- Mei1 (meiotic double-stranded break formation protein 1): acts upstream of or within, IMP PMID:10700192
- Meiosin (meiosis initiator): involved in, IMP PMID:32032549
- Mis12 (MIS12 kinetochore complex component): acts upstream of or within, IMP PMID:32341029
- Mki67 (antigen identified by monoclonal antibody Ki 67): acts upstream of or within, IDA PMID:12355204 | involved in, IBA
- Mlh1 (mutL homolog 1): acts upstream of or within, TAS PMID:10809667; IDA PMID:12091911
- Msh4 (mutS homolog 4): acts upstream of or within, IDA PMID:10809667; IMP PMID:10809667
- Nr2c2 (nuclear receptor subfamily 2, group C, member 2): acts upstream of or within, IMP (occurs in spermatocyte) PMID:15199144
- Pld6 (phospholipase D family member 6): involved in, IMP PMID:21397847; IMP PMID:21397848; IBA
- Pms2 (PMS1 homolog2, mismatch repair system component): acts upstream of or within, TAS PMID:10809667 | involved in, IEA
- Psma8 (proteasome subunit alpha 8): involved in, IMP PMID:31358751; IMP PMID:31437213
- Rad51 (RAD51 recombinase): acts upstream of or within, IDA PMID:10809667; IDA PMID:12091911
- Rec8 (REC8 meiotic recombination protein): acts upstream of or within, IPI with Sycp3 PMID:12759374
- Rpa1 (replication protein A1): acts upstream of or within, IDA PMID:12091911 | involved in, IBA
- Smc1a (structural maintenance of chromosomes 1A): acts upstream of or within, IPI with Sycp3 PMID:12759374 | involved in, ISS; ISO; IEA
- Smc1b (structural maintenance of chromosomes 1B): acts upstream of or within, IPI with Sycp3 PMID:12759374 | involved in, IEA
- Smc3 (structural maintenance of chromosomes 3): acts upstream of or within, IPI with Sycp3 PMID:12759374 | involved in, ISS; IEA; ISO
- Stra8 (stimulated by retinoic acid gene 8): involved in, IMP PMID:32032549; IEA; IBA
- Sycp3 (synaptonemal complex protein 3): acts upstream of or within, IDA PMID:12091911 | involved in, IBA
- Xrn1 (5'-3' exoribonuclease 1): involved in, NAS PMID:9218715

Genes annotated directly: involved in, IEA (6):
Meioc Tex11 Smc4 Stag3 Smc2 Numa1

Genes annotated directly: involved in, IBA (40):
- Gm21294 (predicted gene, 21294)
- Gm20911 (predicted gene, 20911)
- Tubgcp2 (tubulin, gamma complex component 2)
- Tubgcp5 (tubulin, gamma complex component 5)
- Gm21996 (predicted gene 21996)
- Pkmyt1 (protein kinase, membrane associated tyrosine/threonine 1)
- Gm21117 (predicted gene, 21117)
- Xlr (X-linked lymphocyte-regulated)
- Tubgcp6 (tubulin, gamma complex component 6)
- Gm28919 (predicted gene 28919)
- Gm29554 (predicted gene 29554)
- Gm5934 (predicted gene 5934)
- Gm2012 (predicted gene 2012)
- Xlr5a (X-linked lymphocyte-regulated 5A)
- Gm14525 (predicted gene 14525)
- Cdca2 (cell division cycle associated 2)
- Xlr4a (X-linked lymphocyte-regulated 4A)
- Slx (Sycp3 like X-linked)
- Xlr3b (X-linked lymphocyte-regulated 3B)
- Gm21095 (predicted gene, 21095)
- Gm29866 (predicted gene, 29866)
- Gm28510 (predicted gene 28510)
- Gm4297 (predicted gene 4297)
- Gm20820 (predicted gene, 20820)
- Gm29276 (predicted gene 29276)
- Gm28102 (predicted gene 28102)
- Xlr4b (X-linked lymphocyte-regulated 4B)
- Gm1993 (predicted gene 1993)
- Gm28961 (predicted gene 28961)
- Gm21858 (predicted gene, 21858)
- Gm6121 (predicted gene 6121)
- Gm2030 (predicted gene 2030)
- Gm20890 (predicted gene, 20890)
- Xlr5c (X-linked lymphocyte-regulated 5C)
- Xlr3a (X-linked lymphocyte-regulated 3A)
- Xlr5b (X-linked lymphocyte-regulated 5B)
- Tubgcp3 (tubulin, gamma complex component 3)
- Xlr3c (X-linked lymphocyte-regulated 3C)
- Tubgcp4 (tubulin, gamma complex component 4)
- Gm20824 (predicted gene, 20824)

Further genes annotated to more specific terms (208):
Dnmt3l, Incenp, Espl1, Cenpv, Cep63, Tubg1, Rad50, Morc2b, Ska2, Ehmt2, Ccne2, Fmn2, Ccne1, Tubg2, Mcm7, Shcbp1l, Ankle1, Ttk, Tex14, Spo11, Ddx4, Hus1b, Mael, Terf1, Mcm6,
Kash5, Fancm, Fancd2, Fignl1, Ppp2r1a, Mei4, Cpeb1, Ska3, Pnma5, Washc1, Ncapd2, Firrm, Pttg1, 1700028K03Rik, Foxj3, Foxj2, Terb1, Uchl3, Myh9, Atm, Orc4, Msh5, Meiob, Zswim7, Dmc1,
Mcmdc2, Syde1, Hsf2bp, Slc2a8, Siah1a, Rad54b, Cks2, Edn1, Tex19.1, Terb2, Zfy2, Rspo1, Ago4, Ing2, Ndc1, Haspin, Sgo2a, Mcm3, Catsperz, Zcwpw1, Cntd1, Washc5, Mre11a, Dmrtc2, Tex19.2,
Tdrd12, Obox4, Mcm4, Asz1, Mcm5, Syce3, Knl1, Slx4, Eme1, Top2a, Gcna, Nuf2, Mybl1, Arhgap33os, Brca2, Mcm2, Ubr2, Meikin, Rad21l, Shoc1, Spidr, Spata22, Brme1, Mus81, Top6bl,
Topbp1, Spdya, Cenps, Wee2, Ercc4, Ncapd3, Zscan21, Tex15, Ube2b, Dnmt3c, Rad51c, Sun1, Iho1, Sirt7, Septin1, Prdm9, Kif18a, Lsm14b, Kctd19, Rbm46, Mlh3, Pten, Mastl, Fbxo5, Ndc80,
Eme2, Swsap1, Nppc, Spire1, Hspa2, Tdrd9, Majin, Sycp1, Hsf1, Psmd13, Syce1l, Ddb1, Mov10l1, Rnf212, Ereg, Mnd1, Trip13, Sycp2, Sgo1, Marf1, Rpl10l, Hfm1, Rab24, Zwint, Cyp26b1,
Chfr, Ankrd31, Psmc3ip, Cdc20, Birc5, Rmi1, Skp1, Cdc25b, Rad54l, Nsun2, Btbd18, Ccnb2, Wapl, Spire2, Cenpx, Ncaph, Ncaph2, Rec114, Ccnb1ip1, Dcaf13, Chtf18, Slc25a31, Hus1, Katnal2, Bag6,
Top2b, Plk1, Dazl, Ednra, Tesmin, Mos, Trim75, Syce1, Syce2, Golga2, Tdrkh, Brip1, M1ap, Dicer1, Tex12, Npr2, Rad1, Aspm, Spin1, Ubb, Atrx, Cenpe, Fbxo47, Suv39h2, Gsk3b,
Hsf5, Rad51d, Rnf212b, Ska1, Brdt, Sgo2b, Zfp541, Fanca
